# MP:0005350 increased susceptibility to autoimmune disorder

Organism: Mus musculus
Source: Enrichr library MGI Mammalian Phenotype 2017
Set type: genes associated with a phenotype

Genes (17):
Aire, Ash1l, Ccr7, Cd274, Cyp19a1, E2f2, Ecm1, Fas, Fen1, Foxp3, Hr, Il2, Il4, Muc19, Ptprc, Syt7, Tusc2
